# pituitary adenoma 1

Organism: Mus musculus
Source: Alliance of Genome Resources disease annotations
Evidence codes: IEA electronic annotation

A pituitary adenoma characterized by different types of familial or sporadic pituitary adenomas that has material basis in heterozygous mutation in AIP on chromosome 11q13.2.

Associated genes (1):
- Aip (aryl-hydrocarbon receptor-interacting protein): implicated via orthology, IEA based on AIP (Hsa)

Identifier: DOID:0112009
Synonyms: AIP-RELATED DISORDERS; PITA1; pituitary adenoma 1, multiple types
Parent terms: is a pituitary adenoma
